monosaccharide transmembrane transporter activity
Rattus norvegicus, Gene Ontology annotations

Enables the transfer of a monosaccharide from one side of a membrane to the other.

Identifier: GO:0015145
Parent terms: is a sugar transmembrane transporter activity
Child terms with annotated genes: L-ascorbate:sodium symporter activity (2); pentose transmembrane transporter activity (1); hexose transmembrane transporter activity (20); L-ascorbic acid transmembrane transporter activity (2)
Aspect: molecular function
Evidence codes: IDA direct assay

Genes annotated directly (1):
- Slc2a3 (solute carrier family 2 member 3): enables, IDA PMID:8645164

Further genes annotated to more specific terms (21):
Naglt1 Slc23a1 Slc23a2 Slc2a1 Slc2a10 Slc2a2 Slc2a4 Slc2a5 Slc2a7 Slc2a8 Slc2a9 Slc45a1 Slc45a2 Slc5a1 Slc5a10 Slc5a11 Slc5a2 Slc5a3 Slc5a4 Slc5a4b Slc5a9
